Organism: Homo sapiens
Source: Harmonizome dataset Reactome Pathways
Set type: pathway
Association: protein-pathway associations from curated pathways
Measurement: association by literature curation

Genes (11):
- CYP8B1 (cytochrome P450 family 8 subfamily B member 1)
- NADK (NAD kinase)
- NADSYN1 (NAD synthetase 1)
- NAMPT (nicotinamide phosphoribosyltransferase)
- NAPRT (nicotinate phosphoribosyltransferase)
- NMNAT1 (nicotinamide nucleotide adenylyltransferase 1)
- NMNAT2 (nicotinamide nucleotide adenylyltransferase 2)
- NMNAT3 (nicotinamide nucleotide adenylyltransferase 3)
- PTGIS (prostaglandin I2 synthase)
- PTGS2 (prostaglandin-endoperoxide synthase 2)
- QPRT (quinolinate phosphoribosyltransferase)

Gene list: Nicotinate metabolism
The chemical reactions and pathways involving nicotinate. (Gene Ontology, GO_1901847)
Link: http://www.reactome.org/PathwayBrowser/#/R-HSA-196807
